RNA polymerase binding (GO:0070063)
Mus musculus, miEAA, GO Annotations indirect mature

microRNAs (56):
mmu-miR-136-5p, mmu-miR-10b-5p, mmu-miR-466e-3p, mmu-miR-3082-5p, mmu-miR-3067-5p, mmu-miR-19b-3p, mmu-miR-15a-5p, mmu-miR-329-3p, mmu-let-7b-5p, mmu-miR-1946a, mmu-miR-9-5p, mmu-miR-3074-1-3p, mmu-miR-297a-5p, mmu-miR-466d-3p, mmu-miR-223-3p, mmu-miR-665-3p, mmu-miR-34a-5p, mmu-miR-1195, mmu-miR-466n-3p, mmu-miR-290a-5p, mmu-miR-706, mmu-miR-324-3p, mmu-miR-466a-3p, mmu-miR-1199-5p, mmu-miR-546,
mmu-miR-669m-3p, mmu-miR-292a-5p, mmu-miR-3102-5p, mmu-miR-669f-3p, mmu-miR-26a-5p, mmu-miR-7b-5p, mmu-miR-10a-5p, mmu-miR-297b-3p, mmu-miR-24-3p, mmu-miR-340-5p, mmu-miR-3089-5p, mmu-miR-16-5p, mmu-miR-301b-3p, mmu-miR-298-5p, mmu-miR-467g, mmu-miR-425-5p, mmu-miR-541-5p, mmu-miR-29a-3p, mmu-miR-3065-5p, mmu-miR-362-3p, mmu-miR-378a-3p, mmu-miR-466q, mmu-miR-124-3p, mmu-miR-876-5p, mmu-miR-1960,
mmu-miR-149-5p, mmu-miR-804, mmu-miR-709, mmu-miR-1955-5p, mmu-miR-339-5p, mmu-miR-467f
